PD179820
Homo sapiens, Probes & Drugs

Targets (16):
- GABRP (gamma-aminobutyric acid type A receptor subunit pi): biochemical pActivity 7.6
- GABRG3 (gamma-aminobutyric acid type A receptor subunit gamma3): biochemical pActivity 7.6
- GABRA4 (gamma-aminobutyric acid type A receptor subunit alpha4): biochemical pActivity 7.6
- GABRB3 (gamma-aminobutyric acid type A receptor subunit beta3): biochemical pActivity 7.6
- GABRA5 (gamma-aminobutyric acid type A receptor subunit alpha5): biochemical pActivity 7.6
- GABRD (gamma-aminobutyric acid type A receptor subunit delta): biochemical pActivity 7.6
- GABRG1 (gamma-aminobutyric acid type A receptor subunit gamma1): biochemical pActivity 7.6
- GABRA2 (gamma-aminobutyric acid type A receptor subunit alpha2): biochemical pActivity 7.6
- GABRB2 (gamma-aminobutyric acid type A receptor subunit beta2): biochemical pActivity 7.6
- GABRA1 (gamma-aminobutyric acid type A receptor subunit alpha1): biochemical pActivity 7.6
- GABRA6 (gamma-aminobutyric acid type A receptor subunit alpha6): biochemical pActivity 7.6
- GABRA3 (gamma-aminobutyric acid type A receptor subunit alpha3): biochemical pActivity 7.6
- GABRQ (gamma-aminobutyric acid type A receptor subunit theta): biochemical pActivity 7.6
- GABRB1 (gamma-aminobutyric acid type A receptor subunit beta1): biochemical pActivity 7.6
- GABRG2 (gamma-aminobutyric acid type A receptor subunit gamma2): biochemical pActivity 7.6
- GABRE (gamma-aminobutyric acid type A receptor subunit epsilon): biochemical pActivity 7.6
